ZNF45 human tf ARCHS4 coexpression
Homo sapiens, Enrichr library ARCHS4 TFs Coexp

Set type: genes whose expression correlates most with the named gene across public RNA-seq samples
Resource: http://amp.pharm.mssm.edu/archs4

Genes (299):
ABCE1, ABRAXAS2, AC005517.3, AC006978.6, AC083899.3, AEN, AFTPH, AL109927.1, AMD1, ANKEF1, ANKRD26P1, AP000347.4, ARHGAP11A, ATXN7L3B, BCLAF1, BCOR, BEND4, BNIP3P26, BRCA1, BZW1, C3orf49, CACFD1, CALM2P1, CBLL1, CCDC117,
CCDC18, CCNE2, CCT2, CCT8, CD79B, CDC23, CDC6, CDCA7, CEBPG, CENPL, CGGBP1, CH17-478G19.2, CMTM6, CNOT1, CPSF6, CSE1L, CSTF2T, CTC-273B12.7, CTD-2054N24.1, CTD-2312P21.1, CTD-2521M24.13, CTDP1, CTDSPL2, CYP2D8P, DACT1,
DCAF4L1, DCAF4L2, DCP2, DDX3X, DHX9, DNTT, DPPA2, DUTP1, E2F3P1, EIF2AK4, ELOA, ENPP4, ENTPD1, EPO, ERCC5, ERG, ETV7, EXO1, FAM25G, FBXO28, FBXO38, FBXO46, FCF1P2, FES, FIGNL1,
FLT3, G3BP1, GABPA, GAPT, GART, GEMIN4, GGNBP2, GGT2P, GGT4P, GPR171, GRAP, GS1-124K5.9, GS1-257G1.1, GSAP, GTF2H2C, GTF3C4, GUCD1, GUSB, HAUS3, HCG27, HDAC2, HDGFP1, HEATR1, HENMT1, HERPUD1,
HLCS, HNRNPA1P18, HNRNPA1P46, HNRNPDL, HNRNPU, HOXA9, HPSE, HS6ST2, HTR3C, ICE1, ICE2, IGHJ1, IGHV5-78, IMPA1, IRS4, JMJD4, KCND1, KCNG2, KCTD5, KIF11, KIR2DL2, KIR2DS4, KLHL15, KLRC4-KLRK1, KLRK1,
KNTC1, KRT8P3, LAPTM5, LARP4, LAYN, LCORL, LEMD3, LILRA2, LILRA4, LINS1, LRRFIP1, LUZP6, MAGEB2, MCM2, MCM4, MCM7, MED28P3, MINDY4, MIOS, MRPL40P1, MRPL49, MSH2, MTF2, MTND4P6, MTND5P13,
NCR2, NDC1, NKX2-4, NOM1, NOP2, NPM1P51, NSD1, NT5C, NUDT21, NUP153, OFCC1, OR52N4, OR6R2P, OSTCP5, PARP2, PARP4P2, PHF3, PIBF1, PIGH, PIK3AP1, PLEKHF1, PM20D2, PMAIP1, PMS2CL, POLE3,
POLR2D, PPM1J, PRKDC, PRLHR, PRMT6, PSMC1P1, PTCHD3, PTPN2P2, QRSL1, RAB1C, RACGAP1, RAG2, RBBP5, RBM12, RBM15, RBM17P4, REST, RFC5, RFWD3, RGS17P1, RINT1, RLIM, RNF103-CHMP3, RP11-134E15.1, RP11-511H9.3,
RP11-729L2.2, RP5-836E8.1, RP6-24A23.6, RPL35AP26, RUBCN, RUNX2, SAE1, SBDSP1, SCT, SEPTIN10P1, SESN1, SETDB2, SF3B1, SH2D1B, SHCBP1, SLC25A31, SLC25A46, SLC37A1, SLFN11, SMAD1, SMARCA5, SMC4, SMC5, SMIM3, SMURF2,
SPART, SPATA45, SRSF1, SRSF10, SSX6P, ST13P2, STAG1, STT3B, SUPT16H, SUV39H2, SYF2P2, TARS3, TASOR2, TATDN2P2, TBC1D22B, TBCEL, TENT2, THAP12, TICRR, TKTL1, TMEM70, TMPO, TNFRSF18, TOP2A, TOP2B,
TP53INP1, TPX2, TRAFD1, TREX2, TSN, TSPYL6, TWF1P1, TXK, UBA2, UBE2J1, UBR7, UNG, UPRT, UQCC1, URB2, URI1, USB1, USP14, UTP18, VCPKMT, VTI1BP1, WDR3, WDSUB1, XPOT, XRCC3,
XRCC5, XRCC6, XXBAC-B562F10.11, YES1P1, YME1L1, ZBTB1, ZBTB21, ZBTB24, ZFAND2B, ZKSCAN5, ZKSCAN8, ZMPSTE24, ZNF146, ZNF207, ZNF227, ZNF304, ZNF550, ZNF551, ZNF572, ZNF711, ZNF736, ZNF776, ZNF782, ZSWIM2
